GO term: trans-4-hydroxy-L-proline catabolic process
Species: Sus scrofa
Database: Gene Ontology annotations
Description: The chemical reactions and pathways resulting in the breakdown of trans-4-hydroxy-L-proline.
Identifier: GO:0019470
Synonyms: 4-hydroxyproline breakdown; 4-hydroxyproline catabolism; 4-hydroxyproline degradation
Parent terms: is a amino acid catabolic process; is a modified amino acid catabolic process; is a non-proteinogenic amino acid catabolic process
Aspect: biological process
Evidence codes: IEA electronic annotation

Genes annotated directly (2):
- HOGA1 (4-hydroxy-2-oxoglutarate aldolase 1): involved in, IEA
- PRODH2 (proline dehydrogenase 2): involved in, IEA
